CAROTENOIDS
Homo sapiens, DGIdb

Targets (4):
- CYP3A5 (cytochrome P450 family 3 subfamily A member 5): NCI
- RARA (retinoic acid receptor alpha): NCI
- IL2 (interleukin 2): NCI
- ABCB1 (ATP binding cassette subfamily B member 1): NCI
